# increased epigenetic heterochromatin inheritance

Organism: Schizosaccharomyces pombe
Source: PomBase single-locus phenotype annotations

A phenotype in which a region of the genome that is normally stably assembled and maintained as heterochromatin over successive generations retains heterochromatic structure for more generations than normal.

Genes whose perturbation gives this phenotype (2):
- rsc1 (RSC complex bromodomain subunit Rsc1): rsc1delta (deletion, Chromatin immunoprecipitation experiment) PMID:39096900
- snf22 (SWI/SNF ATP-dependent chromatin remodeler Snf22): snf22delta (deletion, Chromatin immunoprecipitation experiment) PMID:39096900

Identifier: FYPO:0008417
Parent terms: is a abnormal epigenetic heterochromatin inheritance
